# SALL4 (spalt like transcription factor 4)

Organism: Homo sapiens
Source: ChEA3 tissue library, lung
Content: genes co-expressed with the factor in samples of this tissue

Co-expressed genes (300):
SKIDA1, PAX6, RND2, IBA57, CTD-2062F14.2, OR8B5P, LYPD4, RPS2P45, ALG14, SYCP3, AC074141.3, ZNF285, SIX3, KB-1980E6.2, GAN, CELF5, CICP27, ZNF66, SLC4A1, RP11-123C21.2, NOVA1, ZNF492, RP1-34L19.1, RP5-928E24.4, SYT12,
AMER3, SLC25A48, DNAJB5P1, LGI1, FAM110D, ARK2C, CDKL1, SPMIP5, CRB1, SLC26A4, EMX2, GPLD1, PEAK3, HTATSF1P1, RP11-503N18.5, RP11-324H7.1, DSTNP1, ASGR1, UBTFL11, ZNF414, SCLY, RIPPLY3, SCRG1, GCM1, USP27X,
RP11-638L3.4, FOXB1, CFAP251, FOXP2, AC083899.1, RP1-296G17.3, MSI1, MAS1, AC002429.5, UBE3D, AFMID, FAM76A, SFI1, PAK5, TCEANC, RP11-350G24.2, MOBP, ZNF284, MSX1, GRIA4, HS3ST3B1, ADAMTS18, FANCD2, SLITRK2, RPS3AP46,
TMPRSS11B, TBR1, PPIAL4G, TMEM41A, AICDA, ADPRHL1, STAR, CACNA1E, MYH7B, TRMT9B, ZNF688, CSF2RA, OPRK1, FKBP9P1, IFNL3P1, PCBD2, POM121L9P, AC091493.1, RPLP0P2, CHRNA4, DLX6, BROX, ATP8A2, RP11-628J14.1, ZNF483,
LRRC4C, FUT2, ANKS4B, AC013470.8, ZNF286B, NIFKP4, MDGA2, AC008686.1, ARIH1, DDHD2, ABC7-42418200C9.1, AC092638.2, RP11-722G7.1, KLF15, BCL10, MEIOC, ERLIN2, PPIL6, RP11-329N22.2, ADRB1, PROSER3, CDH4, RASA4B, IL1RAPL1, PCDHGB6,
CTC-479C5.12, GPR83, ADNP, CCNDBP1, ZNF320, GDF7, MIR9-1HG, CRIPT, RP11-15G8.1, NPFFR1, FGF12, GPR35, DPP6, LMX1A, RP11-484L7.1, RPL6P21, RPS6P21, CPEB1, MTCO3P10, DMRTB1, RP5-964H19.2, BOD1L2, AC004386.4, SLC30A7, SUZ12P1,
TECTB, FAM197Y9, RHD, PPARA, DUTP4, EPO, RBFOX3, KLF8P1, MEP1AP4, CST8, AC140725.8, SLC25A5P9, AC110754.3, AC115115.4, CBX1P5, TLCD2, RP11-51E20.1, IGKV3OR22-2, CRX, OR4K5, KLLN, IRGC, OR7E148P, GOLGA2P6, RP1-131F15.2,
MTHFD2P1, CTCFL, KYNUP3, RP11-558F24.2, LMOD2, GS1-600G8.4, BPNT1, AP000647.3, HINT3, STK31, RP11-959F10.5, ZNF705D, TCEANC2, EXOSC6, MKRN9P, SERPINE3, ACTG1P16, CACNA1A, NTNG2, NT5DC3, BAG4, TP53TG3GP, AC004019.10, SLC29A4P1, PDZD7,
PPIAP19, MTND5P28, CNGB1, CELF4, CH507-42P11.1, RPL29P2, CCNC, FIS1, RSKR, C2orf68, PAX2, ZNF578, SKA1, RPL23AP22, KXD1, RBBP8P1, AC006987.6, RP11-350E12.5, RNF150, METTL16, CRPPA, PLAG1, REXO1L6P, RP11-527L4.9, GUSBP12,
FBXO48, MOGAT3, AQR, DCAKD, TRIM72, LCE1B, GPR37L1, SERAC1, FOXI2, MAFA, ANKRD34A, NKAP, PCDHB1, GDF11, MAPKBP1, TENM3, RP11-1217F2.21, ADCYAP1R1, ZNF268, MEMO1, RP11-1217F2.19, CENPUP2, SLC15A1, MS4A10, POU5F1P5,
STRN3, FAM234B, SRGAP2B, PXYLP1, DAW1, GOLGA8S, PSD4, SENP2, MARVELD3, AFF2, LILRA5, GAD2, GARNL3, RSRC1, TTC39C, RAD52, UCN3, SLC29A4, PRKN, AF165138.7, NRBF2P4, RBMY2FP, CACNG3, RNFT2, VPS53,
ICA1L, SLC48A1, FOXD2, SLITRK3, XPNPEP3, EFR3B, RP11-1217F2.20, SLC7A3, ZIC1, ZSWIM1, SCUBE1, RRN3P3, HAUS2, MMS22L, ZNF333, KIF3B, GJA1P1, ZNF280B, NOS1AP, PGBD4, JAKMIP2, CNR2, AC005008.3, RP11-178C3.7, RP11-12A20.7
